negative regulation of leukocyte apoptotic process
Rattus norvegicus, Gene Ontology annotations

Any process that stops, prevents, or reduces the frequency, rate or extent of leukocyte apoptotic process.

Identifier: GO:2000107
Parent terms: is a negative regulation of apoptotic process; is a regulation of leukocyte apoptotic process
Regulates: negatively regulates leukocyte apoptotic process
Child terms with annotated genes: negative regulation of mast cell apoptotic process (4); negative regulation of neutrophil apoptotic process (3); negative regulation of lymphocyte apoptotic process (47); negative regulation of macrophage apoptotic process (7); negative regulation of dendritic cell apoptotic process (5)
Aspect: biological process
Evidence codes: IEA electronic annotation; ISO sequence orthology

Genes annotated directly (2):
- Hcls1 (hematopoietic cell specific Lyn substrate 1): involved in, IEA; ISO
- Mertk (MER proto-oncogene, tyrosine kinase): involved in, IEA; ISO

Further genes annotated to more specific terms (65):
Pip, Hsh2d, Gpam, Rag1, Efna1, Mir92a1, Mir19b1, Rorc, Il7r, Fcmr, Il18, Ido1, Cxcr2, Aurkb, Mir17, Mir93, Arg2, Ccr5, Irs2, Mir92a2, Kitlg, Vhl, St6gal1, Mir106a, Prkcq,
Fcgr2b, Selenos, Nod2, Mirlet7b, Noc2l, Foxp1, Cd27, Fcer1g, Fadd, Il3, Stat5a, Gas6, Mir20b, Ptcra, Dock8, Mir106b, St3gal1, Mir363, Jak3, Ada, Bmp4, Cxcl12, Ghsr, Slc39a10, Il2,
Cd44, Mir19b2, Bcl10, Axl, Cd74, Blm, Tnfrsf4, Ormdl3, Slc46a2, Ccl21, Ccl19, Hif1a, Tsc22d3, Ccl5, Mif
